# glycoprotein biosynthetic process

Organism: Mus musculus
Source: Gene Ontology annotations
Aspect: biological process
Evidence codes: IBA biological aspect of ancestor; IDA direct assay; IEA electronic annotation; IGI genetic interaction; IMP mutant phenotype; ISO sequence orthology; ISS sequence or structural similarity; NAS non-traceable author statement

The chemical reactions and pathways resulting in the formation of glycoproteins, a protein that contains covalently bound glycose (i.e. monosaccharide) residues; the glycose occurs most commonly as oligosaccharide or fairly small polysaccharide but occasionally as monosaccharide.

Genes annotated directly (52):
- A4gnt (alpha-1,4-N-acetylglucosaminyltransferase): acts upstream of or within, ISO
- Aqp11 (aquaporin 11): acts upstream of or within positive effect, IMP (has input Pkd1; occurs in endoplasmic reticulum) PMID:24854278
- Arfgef1 (ARF guanine nucleotide exchange factor 1): acts upstream of positive effect, ISS; ISO
- Atp4b (ATPase, H+/K+ exchanging, beta polypeptide): acts upstream of or within, ISO PMID:7762614
- Atp7a (ATPase, copper transporting, alpha polypeptide): acts upstream of or within, IMP (occurs in fibroblast) PMID:8096378
- B3galnt2 (UDP-GalNAc:betaGlcNAc beta 1,3-galactosaminyltransferase, polypeptide 2): involved in, IEA; ISS; ISO
- B3gnt2 (UDP-GlcNAc:betaGal beta-1,3-N-acetylglucosaminyltransferase 2): acts upstream of or within, IMP PMID:15728829 | involved in, IEA
- B3gnt7 (UDP-GlcNAc:betaGal beta-1,3-N-acetylglucosaminyltransferase 7): acts upstream of or within, ISS PMID:12061784 | involved in, IEA
- B4galnt2 (beta-1,4-N-acetyl-galactosaminyl transferase 2): acts upstream of or within, IMP PMID:9989502
- B4galt1 (UDP-Gal:betaGlcNAc beta 1,4- galactosyltransferase, polypeptide 1): acts upstream of or within, IMP (occurs in erythrocyte) PMID:10381349; IMP (occurs in liver) PMID:11463354; IMP (occurs in plasma) PMID:11463354; IMP (occurs in leukocyte; occurs in spleen) PMID:12714507; 2 more
- B4galt5 (UDP-Gal:betaGlcNAc beta 1,4-galactosyltransferase, polypeptide 5): involved in, IMP PMID:29415997; IBA
- B4gat1 (beta-1,4-glucuronyltransferase 1): acts upstream of or within, IMP (occurs in brain venous system; has input Dag1) PMID:23217742 | involved in, IEA
- Ces2a (carboxylesterase 2A): acts upstream of or within, IDA PMID:15208658
- Cmtm4 (CKLF-like MARVEL transmembrane domain containing 4): acts upstream of or within, IMP (has input Il17rc) PMID:36271145
- Crppa (CDP-L-ribitol pyrophosphorylase A): acts upstream of or within, IMP (occurs in brain venous system; has input Dag1) PMID:23217742 | involved in, IEA
- Cwh43 (cell wall biogenesis 43 C-terminal homolog): acts upstream of or within, IMP PMID:34380733
- Dad1 (defender against cell death 1): involved in, ISS
- Ddost (dolichyl-di-phosphooligosaccharide-protein glycotransferase): involved in, ISS
- Fkrp (fukutin related protein): acts upstream of or within, IDA PMID:12471058; IMP PMID:19155270; IMP PMID:20675713; IMP PMID:21224063; 8 more
- Fktn (fukutin): acts upstream of or within, IDA PMID:19017726; IMP PMID:19017726; IGI with Large1 (has input Dag1) PMID:25661440 | involved in, IBA
- Fut1 (fucosyltransferase 1): involved in, IDA PMID:11368156; IDA PMID:20506485
- Fut2 (fucosyltransferase 2): acts upstream of or within, IDA PMID:11323419 | involved in, IDA PMID:11018479; IDA PMID:11368156; IMP PMID:11713270; IDA PMID:14967068; 2 more
- Fut2b (fucosyltransferase 2B): acts upstream of or within, IDA PMID:11323419 | involved in, IDA PMID:11323419
- Fut7 (fucosyltransferase 7): involved in, IEA; ISS; ISO
- Fut9 (fucosyltransferase 9): acts upstream of or within, IDA PMID:15364956 | involved in, IEA
- Gal3st2 (galactose-3-O-sulfotransferase 2): acts upstream of or within, IDA PMID:15926885 | involved in, IBA
- Gal3st4 (galactose-3-O-sulfotransferase 4): acts upstream of or within, ISO
- Gcnt1 (glucosaminyl (N-acetyl) transferase 1, core 2): involved in, ISS; IEA; ISO
- Gmppa (GDP-mannose pyrophosphorylase A): acts upstream of or within, IMP PMID:33755596
- Golga2 (golgin A2): involved in, ISS; ISO
- Golph3 (golgi phosphoprotein 3): involved in, ISS; IEA; ISO
- Large1 (LARGE xylosyl- and glucuronyltransferase 1): acts upstream of or within, IDA PMID:15184894; IMP PMID:15184894; IDA PMID:15788414; IMP PMID:16111892; 11 more | involved in, NAS PMID:12925572; IMP PMID:32975514; IEA; ISO
- Lmf1 (lipase maturation factor 1): acts upstream of or within, IMP PMID:8694753
- Mgat4b (mannoside acetylglucosaminyltransferase 4, isoenzyme B): involved in, ISS; IEA; ISO
- Nus1 (NUS1 dehydrodolichyl diphosphate synthase subunit): involved in, IBA; IEA
- Phlda1 (pleckstrin homology like domain, family A, member 1): acts upstream of or within, IDA PMID:8673705
- Pomgnt1 (protein O-linked mannose beta 1,2-N-acetylglucosaminyltransferase): acts upstream of or within, IMP (has input Ptprz1) PMID:22728091; IMP PMID:32453729 | involved in, IEA
- Psen1 (presenilin 1): acts upstream of or within, IMP PMID:12646573
- Slc35g3 (solute carrier family 35, member G3): involved in, IMP PMID:41222000
- Slc39a13 (solute carrier family 39 (metal ion transporter), member 13): acts upstream of or within, IMP PMID:39765234
- Slc4a10 (solute carrier family 4, sodium bicarbonate cotransporter-like, member 10): acts upstream of or within, ISO PMID:14592810
- St3gal1 (ST3 beta-galactoside alpha-2,3-sialyltransferase 1): acts upstream of or within, IMP PMID:12068010; IDA PMID:8375377 | involved in, IEA; IBA
- St3gal2 (ST3 beta-galactoside alpha-2,3-sialyltransferase 2): acts upstream of or within, IDA PMID:9184827 | involved in, IEA; IBA; ISO
- St3gal3 (ST3 beta-galactoside alpha-2,3-sialyltransferase 3): acts upstream of or within, IDA PMID:9184827 | involved in, IEA; IBA
- St3gal4 (ST3 beta-galactoside alpha-2,3-sialyltransferase 4): acts upstream of or within, IDA PMID:9184827 | involved in, IEA; IBA; ISO
- St3gal5 (ST3 beta-galactoside alpha-2,3-sialyltransferase 5): involved in, IEA; IBA
- St3gal6 (ST3 beta-galactoside alpha-2,3-sialyltransferase 6): involved in, IEA; ISS; IBA; ISO
- St6gal1 (beta galactoside alpha 2,6 sialyltransferase 1): acts upstream of or within, IMP PMID:12068010 | involved in, IEA
- St6galnac1 (ST6 (alpha-N-acetyl-neuraminyl-2,3-beta-galactosyl-1,3)-N-acetylgalactosaminide alpha-2,6-sialyltransferase 1): involved in, IEA; ISS; IBA; ISO
- Tmem59 (transmembrane protein 59): acts upstream of or within negative effect, ISO
- Trex1 (three prime repair exonuclease 1): acts upstream of or within, IMP PMID:24218451
- Trip11 (thyroid hormone receptor interactor 11): acts upstream of or within, IMP PMID:20089971

Genes annotated directly: involved in, IEA (37):
- Pofut3 (protein O-fucosyltransferase 3)
- B3gnt9 (UDP-GlcNAc:betaGal beta-1,3-N-acetylglucosaminyltransferase 9)
- Dpm3 (dolichyl-phosphate mannosyltransferase polypeptide 3)
- Ostc (oligosaccharyltransferase complex subunit (non-catalytic))
- Pofut4 (protein O-fucosyltransferase 4)
- Uggt1 (UDP-glucose glycoprotein glucosyltransferase 1)
- St8sia1 (ST8 alpha-N-acetyl-neuraminide alpha-2,8-sialyltransferase 1)
- Mgat1 (mannoside acetylglucosaminyltransferase 1)
- St6galnac5 (ST6 (alpha-N-acetyl-neuraminyl-2,3-beta-galactosyl-1,3)-N-acetylgalactosaminide alpha-2,6-sialyltransferase 5)
- Fut4 (fucosyltransferase 4)
- B3galt1 (UDP-Gal:betaGlcNAc beta 1,3-galactosyltransferase, polypeptide 1)
- B3galnt1 (UDP-GalNAc:betaGlcNAc beta 1,3-galactosaminyltransferase, polypeptide 1)
- B3galt4 (UDP-Gal:betaGlcNAc beta 1,3-galactosyltransferase, polypeptide 4)
- Ext1 (exostosin glycosyltransferase 1)
- St8sia6 (ST8 alpha-N-acetyl-neuraminide alpha-2,8-sialyltransferase 6)
- B3gnt5 (UDP-GlcNAc:betaGal beta-1,3-N-acetylglucosaminyltransferase 5)
- Ext2 (exostosin glycosyltransferase 2)
- Stt3b (STT3, subunit of the oligosaccharyltransferase complex, homolog B (S. cerevisiae))
- B3galt9 (beta-1,3-galactosyltransferase 9)
- St6galnac3 (ST6 (alpha-N-acetyl-neuraminyl-2,3-beta-galactosyl-1,3)-N-acetylgalactosaminide alpha-2,6-sialyltransferase 3)
- St8sia5 (ST8 alpha-N-acetyl-neuraminide alpha-2,8-sialyltransferase 5)
- St6galnac4 (ST6 (alpha-N-acetyl-neuraminyl-2,3-beta-galactosyl-1,3)-N-acetylgalactosaminide alpha-2,6-sialyltransferase 4)
- Rpn1 (ribophorin I)
- Fut8 (fucosyltransferase 8)
- B3gnt4 (UDP-GlcNAc:betaGal beta-1,3-N-acetylglucosaminyltransferase 4)
- St6gal2 (beta galactoside alpha 2,6 sialyltransferase 2)
- Extl1 (exostosin-like glycosyltransferase 1)
- St6galnac6 (ST6 (alpha-N-acetyl-neuraminyl-2,3-beta-galactosyl-1,3)-N-acetylgalactosaminide alpha-2,6-sialyltransferase 6)
- Extl3 (exostosin-like glycosyltransferase 3)
- Uggt2 (UDP-glucose glycoprotein glucosyltransferase 2)
- B3gnt6 (UDP-GlcNAc:betaGal beta-1,3-N-acetylglucosaminyltransferase 6)
- B3galt6 (UDP-Gal:betaGal beta 1,3-galactosyltransferase, polypeptide 6)
- Stt3a (STT3, subunit of the oligosaccharyltransferase complex, homolog A (S. cerevisiae))
- B3gnt8 (UDP-GlcNAc:betaGal beta-1,3-N-acetylglucosaminyltransferase 8)
- B3gnt3 (UDP-GlcNAc:betaGal beta-1,3-N-acetylglucosaminyltransferase 3)
- B3galt5 (UDP-Gal:betaGlcNAc beta 1,3-galactosyltransferase, polypeptide 5)
- B3galt2 (UDP-Gal:betaGlcNAc beta 1,3-galactosyltransferase, polypeptide 2)

Genes annotated directly: involved in, IEA; ISO (7):
St8sia4, Alg2, St8sia3, St8sia2, Mgat4a, Npc1, St6galnac2

Genes annotated directly: involved in, IBA (4):
- Gmppb (GDP-mannose pyrophosphorylase B)
- Alg1 (ALG1 chitobiosyldiphosphodolichol beta-mannosyltransferase)
- 6430550D23Rik (RIKEN cDNA 6430550D23 gene)
- Alg3 (ALG3 alpha-1,3- mannosyltransferase)

Genes annotated directly: involved in, ISO (5):
Cog3 Cog7 Gcnt2 Ggta1 Tnip1

Shown not to apply (1):
- Galntl5 (UDP-N-acetyl-alpha-D-galactosamine:polypeptide N-acetylgalactosaminyltransferase-like 5): involved in, ISS

Further genes annotated to more specific terms (168):
Tmem258, Mgat5, Galnt12, Hs3st2, Vangl2, Tmtc1, Mgat4f, Chpf2, Dolpp1, Krtcap2, Tmtc3, Slc39a8, Pomgnt2, Hs3st4, Tusc3, Tmtc2, Frey1, Alg8, Pofut1, Csgalnact1, Slc10a7, Galnt11, Rft1, Chst8, Glce,
Entpd5, Pgm3, Ube2j1, Galnt6, Galnt4, Bmpr1b, Galnt16, Alg5, Galntl6, Gnptab, Gorasp1, B3gat1, Hs6st2, Alg14, Dse, B4galt4, Chst3, Prkcsh, Mgat3, Alg13, Mgat4c, Ndst1, Galnt15, Dpm2, Ndst4,
Csgalnact2, Chst7, Slc35b2, Vegfb, Chpf, Pate6, Mgat2, Magt1, Pofut2, Eogt, Fam20b, Gorab, Ganab, Chst14, Mgat5b, Angpt1, Glt28d2, Poglut3, Galnt2, Large2, Pmm2, Serpina1b, Tmem165, Man1c1, Cytl1,
Tmem260, Alg10, Chst11, Ost4, Dolk, Tet1, C1galt1, Hs6st3, Hs3st3b1, Galnt7, Galnt17, Dpm1, Foxl1, Srd5a3, Galnt1, Hs2st1, Ugdh, Pomt1, Galnt13, Pomt2, Mgat4e, Derl3, Chst1, Ndst3, Slc35h1,
Rpn2, Igf1, Alg12, Hs3st3a1, Xxylt1, Hs3st1, Galnt5, Pomk, Chst10, Chst13, Hs6st1, Pmm1, Alg6, Tet2, Dpy19l1, Xylt2, Bmpr2, Slc35d1, Chst9, Trak2, B3gat3, Mgat4d, Colgalt1, Xylt1, Man1b1,
Entpd6, Galnt10, Gxylt1, Acan, B4galt7, Lipc, Man2a1, Mogs, Serpina1a, Pxylp1, Hs3st5, Chsy1, Dpagt1, B3glct, Ganc, Cant1, Ndst2, Galnt18, Gcnt3, Man2a2, Chsy3, B3gat2, Rxylt1, Dhdds, Galnt14,
Poglut1, Tmtc4, Ogt, Alg11, Gxylt2, C1galt1c1, Chst5, Ust, Alg9, Hs3st6, Plod3, Galnt3, Tet3, Galnt9, Engase, Poglut2, Chst12, Slc35d2

Identifier: GO:0009101
Synonyms: glycoprotein anabolism; glycoprotein biosynthesis; glycoprotein formation; glycoprotein synthesis
Parent terms: is a macromolecule biosynthetic process; is a glycoprotein metabolic process; is a carbohydrate derivative biosynthetic process
Child terms with annotated genes: protein N-linked glycosylation (91); N-glycan processing (20); protein O-linked glycosylation (125); protein C-linked glycosylation (1); proteoglycan biosynthetic process (65); protein post-translational transfer of dolichol-linked oligosaccharide (1); protein co-translational transfer of dolichol-linked oligosaccharide (2)
